Disease: congenital stationary night blindness 1D
Species: Mus musculus
Database: Rat Genome Database disease ontology annotations
Description: A congenital stationary night blindness characterized by a Riggs type of electroretinogram (proportionally reduced a- and b-waves) that has material basis in homozygous or compound heterozygous mutation in the SLC24A1 gene on chromosome 15q22.
Identifier: DOID:0110868
Synonyms: congenital stationary night blindness 1D autosomal recessive; congenital stationary night blindness, type 1D; CSNB1D; SLC24A1-RELATED DISORDERS
Parent terms: is a congenital stationary night blindness; is a autosomal recessive disease
Evidence codes: IAGP association of genotype and phenotype; ISO sequence orthology

Genes annotated directly (1):
- Slc24a1 (solute carrier family 24 (sodium/potassium/calcium exchanger), member 1): IAGP from MouseDO; ISO from OMIM; ISO from ClinVar PMID:12037007
